Organism: Homo sapiens
Source: Harmonizome
Disease- or phenotype-causing gene mutations for heritable human diseases or phenotypes curated from biomedical publications

GOT1 (aspartate aminotransferase, serum level of, qtl1)
AUTS13 ({autism susceptibility 13})
SOD1 (amyotrophic lateral sclerosis 1; The most common type of familial ALS caused_by mutation located_in SOD1 gene located in chromosome 21. (Human Disease Ontology, DOID_0060193))
MPL (thrombocytopenia, congenital amegakaryocytic)
HERC2, OCA2 ([skin/hair/eye pigmentation 1, blue/nonblue eyes])
TNNT2 (cardiomyopathy, familial restrictive, 3)
USH1C (deafness, autosomal recessive 18a)
ZBTB16 (skeletal defects, genital hypoplasia, and mental retardation)
SLC26A2 (achondrogenesis ib)
MTBSX ({mycobacerium tuberculosis, susceptibility, x-linked})
SCO2 (myopia 6)
COL4A1 (angiopathy, hereditary, with nephropathy, aneurysms, and muscle cramps)
JUP (arrhythmogenic right ventricular dysplasia 12)
CPS1 ({pulmonary hypertension, neonatal, susceptibility to})
MYP12 (myopia 12)
CSF2RA (surfactant metabolism dysfunction, pulmonary, 4)
RIPK4 (popliteal pterygium syndrome 2, lethal type)
RRM2B (progressive external ophthalmoplegia with mitochondrial dna deletions, autosomal dominant, 5)
PBC5 (biliary cirrhosis, primary, 5)
FLT3 (leukemia, acute myeloid, reduced survival in)
RAD51C (fanconi anemia, complementation group o)
ANON1 ({anorexia nervosa, susceptibility to, 1})
TERT ({pulmonary fibrosis, telomere-related, 1})
ACHE ([blood group, yt system])
SMOC2 (dentin dysplasia, type i, with microdontia and misshapen teeth)
ERCC3 (xeroderma pigmentosum, group b)
SCN5A (atrial fibrillation, familial, 10)
STIM1 (myopathy, tubular aggregate)
CYP2C19 (proguanil poor metabolizer)
CHCHD10 (frontotemporal dementia and/or amyotrophic lateral sclerosis 2; A type of ALS caused_by mutation located_in CHCHD10 gene located_in chromosome 22. It is characterized by adult onset of either frontotemporal dementia and/or amyotrophic lateral sclerosis. (Human Disease Ontology, DOID_0060214))

Collection: OMIM Gene-Disease Associations
